Organism: Mus musculus
Source: miEAA, miRTarBase mature

microRNAs (1):
- mmu-miR-709

microRNA set: Dennd2c
